# IRF2BP2 (interferon regulatory factor 2 binding protein 2)

Organism: Homo sapiens
Source: TransmiR v3, ChIP-seq

Level 1: binding at a predicted promoter (1):
hsa-mir-12136

Level 2: binding at a promoter supported by high-throughput data (2):
hsa-mir-4461, hsa-mir-4485
